# Schaffer collateral - CA1 synapse

Organism: Sus scrofa
Source: Gene Ontology annotations
Aspect: cellular component
Evidence codes: IEA electronic annotation

A synapse between the Schaffer collateral axon of a CA3 pyramidal cell and a CA1 pyramidal cell.

Genes annotated directly: is active in, IEA (61):
- ACTB (actin beta)
- ACTG1 (actin gamma 1)
- ADCY1 (adenylate cyclase 1)
- ADORA2B (adenosine A2b receptor)
- ADRB1 (adrenoceptor beta 1)
- APBA2 (amyloid beta precursor protein binding family A member 2)
- ATG5 (autophagy related 5)
- BCR (BCR activator of RhoGEF and GTPase)
- BSN (bassoon presynaptic cytomatrix protein)
- CACNG2 (calcium voltage-gated channel auxiliary subunit gamma 2)
- CADM1 (cell adhesion molecule 1)
- CAMK2A (calcium/calmodulin dependent protein kinase II alpha)
- CAPZB (capping actin protein of muscle Z-line subunit beta)
- CDH11 (cadherin 11)
- CPLX1 (complexin 1)
- CTNNB1 (catenin beta 1)
- DCC (DCC netrin 1 receptor)
- DGKB (diacylglycerol kinase beta)
- DGKI (diacylglycerol kinase iota)
- DPYSL2 (dihydropyrimidinase like 2)
- DVL1 (dishevelled segment polarity protein 1)
- EPHA4 (EPH receptor A4)
- FYN (FYN proto-oncogene, Src family tyrosine kinase)
- GABBR1 (gamma-aminobutyric acid type B receptor subunit 1)
- GABRB1 (gamma-aminobutyric acid type A receptor subunit beta1)
- GIPC1 (GIPC PDZ domain containing family member 1)
- GRM1 (glutamate metabotropic receptor 1)
- GSG1L (GSG1 like)
- HIP1 (huntingtin interacting protein 1)
- INA (internexin neuronal intermediate filament protein alpha)
- IQSEC2 (IQ motif and Sec7 domain ArfGEF 2)
- ITGB1 (integrin subunit beta 1)
- ITPR1 (inositol 1,4,5-trisphosphate receptor type 1)
- LRFN2 (leucine rich repeat and fibronectin type III domain containing 2)
- LRRC4C (leucine rich repeat containing 4C)
- MPP2 (MAGUK p55 scaffold protein 2)
- MYO6 (myosin VI)
- MYO9A (myosin IXA)
- NEFL (neurofilament light chain)
- NETO1 (neuropilin and tolloid like 1)
- NOTCH1 (notch receptor 1)
- NTNG2 (netrin G2)
- P2RX3 (purinergic receptor P2X 3)
- PAFAH1B1 (platelet activating factor acetylhydrolase 1b regulatory subunit 1)
- PLAT (plasminogen activator, tissue type)
- PLPPR4 (phospholipid phosphatase related 4)
- PRKAR1B (protein kinase cAMP-dependent type I regulatory subunit beta)
- PRSS12 (serine protease 12)
- PTN (pleiotrophin)
- RAP2A (RAP2A, member of RAS oncogene family)
- SHANK1 (SH3 and multiple ankyrin repeat domains 1)
- SLC1A1 (solute carrier family 1 member 1)
- SLC9A6 (solute carrier family 9 member A6)
- STX4 (syntaxin 4)
- SYN2 (synapsin II)
- SYNGR1 (synaptogyrin 1)
- SYP (synaptophysin)
- TNR (tenascin R)
- TUBB2B (tubulin, beta 2B class IIb)
- WNT5A (Wnt family member 5A)
- WNT7A (Wnt family member 7A)

Identifier: GO:0098685
Parent terms: is a synapse
